Organism: Homo sapiens
Source: ChEA3 tissue library, lymphatic
Content: genes co-expressed with the factor in samples of this tissue

Co-expressed genes (300):
OR2A2, OR2F2, GPR50, GAGE2E, OR51A4, SSX8P, CT45A7, OR1N2, SAGE1, OR2F1, OR6K6, NXF5, SATL1, OR4F17, XAGE1B, PASD1, HNRNPCL3, OR4S1, OR4A16, NXF2B, OR4C16, OR4S2, OR5T2, ITIH6, MBD3L3,
FRG2EP, LCN9, OR2G2, GPRC6A, SPANXN5, ARSH, OR4F8P, KRTAP9-2, ELSPBP1, CT47A12, OPN1MW, SUN5, OR2T6, OR2A14, SSX3, GOLGA6D, SSX4, SSX4B, CYP2A13, OR1I1, REG4, OR51T1, LYZL2, NPSR1, OR51L1,
OR5L1, OR10A7, UMOD, TBC1D21, SPACA5, SSX2, DCAF8L1, SSX19P, OR52D1, OR5T1, ADGRG4, OR5H1, KRTAP20-1, TGM7, OR2M4, HTR3D, OR51G1, OR6V1, KRT39, OR5AR1, LGALS13, OR7C2, CSHL1, OR10H3, OR52K1,
CLCN1, OR2M7, HYDIN, OR4X2, OR1J2, OR2T7, TEX28, OR1S1, GABRR1, DYTN, DSG4, PRAMEF25, OR2G3, CFAP65, SPPL2C, OR51F2, WFDC10A, OR2A12, FSHR, OR6Q1, CLCNKB, OR4K17, TAS1R2, GUCY2F, OR5B3,
OR4F15, SLC6A19, SPATA19, MC3R, OR5K4, MROH2B, MUC12, SLC6A18, OR9I1, RP11-344N17.3, SCN10A, BPIFC, LRRC74A, ABCC12, NLRP13, OR51A7, ZAN, OR10Z1, XAGE1A, OR4C9P, OR10H4, NBPF6, OR1J4, OR2AG1, OR5A2,
OR51I2, OR51D1, IGLV10-54, KIR3DP1, DEFB119, OR5M10, C1orf94, SLC22A24, OR8U1, NXPE4, OR52K2, ZNF705CP, SPATA31F2P, OR4D5, OR5A1, OR9G1, VWA3A, GCM2, BPIFB6, CIB4, DEFB128, DRD2, OR5M1, PRAMEF35P, SORCS3,
OR5T3, HRNR, SERPINA13P, OR1A1, OR2M2, OR14I1, CST9L, CTAGE6, GJA10, CRISP1, PRAMEF12, RPTN, OR10A3, OR4C10P, MUC2, OR56A4, OR4C3, ZP4, OR10H2, OR1S2, KRT76, OR8H2, OR9A4, OR10J1, OR4C46,
KRTAP6-1, OR52L1, OR5AS1, GOLGA6C, HYDIN2, MDGA2, OR52M1, OR6X1, OR10G7, TRIM64DP, SPATA31D3, SPHKAP, OR10G4, OR11H2, OR2T12, OR8K1, ITGAD, MYH6, DSCAM, PRSS54, OR1L1, PRAMEF20, OR4X1, OR4B1, TRIM77,
NELL1, OR51S1, OR11G2, TAS2R41, OR2M3, MUC17, AMY2A, OR10G8, KRTAP6-3, OR6B2, PGLYRP3, KIF2B, WDR87, HCRTR2, RP11-137P24.5, OR8G2P, OR8K3, GOLGA6B, MROH5, FGF6, OR10J3, BPIFB3, KCNK18, VCX3B, VN1R6P,
KPRP, DEFB107B, OR1L4, OR2A15P, MYO1A, RTL9, IGHV4-39, OR51G2, PRAMEF2, STRA8, IL9RP2, SPATA31F1, GPR149, ATP13A5, SSX11P, IGHV2OR16-5, CSH2, OR6B1, ATP4A, FBN3, TAF1L, CXorf66, CPNE9, CATSPERD, OR4C7P,
OR2T4, OTOGL, RHO, AC068042.1, DEFB121, TRIM42, OR9Q2, UBTFL1, OR1L3, RP13-177J6.3, PRR21, ALK, OR11H12, UBTFL2, COL6A5, SPATA16, KRT3, OR2B3, AC069513.1, DEFB103A, BSPH1, SLC5A7, DSPP, ARSF, PRAMEF18,
OR4N5, OR5H14, OR10Q1, OR4F4, FLG2, RP11-1379J22.7, DNAI1, PRAMEF28P, RFX6, KRT33A, GOLGA6A, SLC22A14, DEFB103B, KRTAP20-2, OR7G1, FAM24A, OR10G9, LALBA, OR8I2, OR10G3, OR10H1, OR2T5, OR52L2P, OPN5, MARCO

Transcription factor: TBX22 (T-box transcription factor 22)
